# beta-galactosidase activity

Organism: Danio rerio
Source: Gene Ontology annotations
Aspect: molecular function
Evidence codes: IBA biological aspect of ancestor; IEA electronic annotation

Catalysis of the hydrolysis of terminal, non-reducing beta-D-galactose residues in beta-D-galactosides.

Genes annotated directly (2):
- glb1l (galactosidase, beta 1 like): enables, IEA; IBA
- si:dkey-224e22.2 (si:dkey-224e22.2): enables, IEA; IBA

Identifier: GO:0004565
Parent terms: is a galactosidase activity
